Disease: Insulin Resistance
Species: Homo sapiens
Database: Rat Genome Database disease ontology annotations
Description: Diminished effectiveness of INSULIN in lowering blood sugar levels: requiring the use of 200 units or more of insulin per day to prevent HYPERGLYCEMIA or KETOSIS.
Identifier: DOID:9007692
Synonyms: Insulin Sensitivity
Parent terms: is a hyperinsulinism
Child terms with annotated genes: Insulin-Resistant Diabetes Mellitus, with Acanthosis Nigricans (2); Metabolic Syndrome (167)
Evidence codes: EXP inferred from experiment; IAGP association of genotype and phenotype; IDA direct assay; IEA electronic annotation; IEP expression pattern; IMP mutant phenotype; ISO sequence orthology; TAS traceable author statement

Genes annotated directly (241):
- GPAM: treatment, ISO PMID:26394137
- TNFRSF11B: IEP PMID:15936463
- FGF19: ISO from CTD PMID:28673684
- SOD2: EXP from CTD PMID:22829583
- SIRT4: ISO PMID:20651844
- INS-IGF2: ISO from CTD PMID:19586609
- PRKCZ: IDA PMID:12882908
- ESR2: EXP from CTD PMID:37691128
- UCP1: IAGP PMID:16338218
- CD40: EXP from CTD PMID:29035695
- ALPL (alkaline phosphatase, biomineralization associated): IAGP from ClinVar PMID:10332035
- NAMPT: IEP PMID:17582143
- ITGAM: EXP from CTD PMID:29035695
- PRKAA1: EXP from CTD PMID:19934007; ISO PMID:22231922
- IRS2: EXP from CTD PMID:25808216; IAGP PMID:15811564
- KCNJ11: EXP from CTD PMID:9032110
- GYS1: susceptibility, IAGP PMID:9267990
- C1R: IEP PMID:17244723
- MIR155 (microRNA 155): IEP PMID:29479888; ISO PMID:27711113
- ACACA: ISO PMID:16485039 | treatment, ISO PMID:26394137
- PLIN2: ISO PMID:17484887
- TSC1: ISO PMID:15380067
- FOXA2: IAGP from ClinVar PMID:25741868
- ACE: IEA from GAD PMID:15118671
- NPPB: IEP PMID:17392814
- GPX3: EXP from CTD PMID:19270708; ISO PMID:24361363
- CASP3: treatment, ISO PMID:29748970
- ATP1A2: IDA PMID:14576983
- IGFBP6: IDA PMID:15889232
- ADIPOR1: resistance, IAGP PMID:17285539
- GRK2: ISO PMID:15994203
- PRKAA2: EXP from CTD PMID:19934007 | susceptibility, IAGP PMID:16567511
- C3: EXP from CTD PMID:18615583
- MC4R: EXP from CTD PMID:18454146; ISO PMID:24400148; ISO PMID:35945320
- CCL2: EXP from CTD PMID:29035695; ISO PMID:22983634 | susceptibility, IAGP PMID:18762729
- VDR: ISO PMID:25801026
- SOCS1: ISO PMID:15240880
- TFAP2B: IDA PMID:16373417
- HTR2A: IMP PMID:17062970
- ALMS1: IAGP from ClinVar PMID:11941370
- IGFBP3: IDA PMID:17237715
- BCHE: IEP PMID:17917325
- AGTR2: ISO PMID:22357959
- HSD11B1: EXP from CTD PMID:21786805
- PPARG: EXP from CTD PMID:16168052; IAGP PMID:12118251
- GFPT1: IDA PMID:11118009
- KCNMB1: ISO PMID:21425425
- EGFR: EXP from CTD PMID:22238402
- ALOX15: ISO PMID:19787041
- COQ2: ISO PMID:26296322
- ATM: ISO PMID:18534819 | treatment, IAGP PMID:23171036
- SCD: treatment, ISO PMID:26394137
- FABP3: severity, ISO PMID:16249436
- CBLB (Cbl proto-oncogene B): ISO PMID:17601987
- KLF14: EXP from CTD PMID:29632379
- NR4A3: EXP from CTD PMID:17785466
- FANCC: ISO PMID:22482891
- IRS1: EXP from CTD PMID:19734900; IAGP from ClinVar; IAGP PMID:7623569
- APLN: ISO PMID:17594060
- RB1: IEP PMID:23315497
- ADIPOR2: treatment, ISO PMID:24797033; ISO PMID:30225267
- RETN (resistin): EXP from CTD PMID:16493877; IEP PMID:18789551
- PDX1: ISO PMID:16046294; ISO PMID:18288891
- CASP8: ISO PMID:29748970
- PRKD1: IAGP from ClinVar PMID:28492532 | susceptibility, IMP PMID:25173922
- ACACB: EXP from CTD PMID:22658938; ISO PMID:16485039 | treatment, ISO PMID:26394137
- KLK1: IDA PMID:17272402
- RRAD: IMP PMID:16537411
- ADRA1B: ISO PMID:14581480 | susceptibility, ISO PMID:14581480
- ECH1: treatment, ISO PMID:31961704
- PPP1R3A: IAGP PMID:12118251; IAGP from ClinVar PMID:25741868; IAGP PMID:7581368
- PON1: IAGP PMID:11788650
- PPARGC1A: IAGP PMID:23449621; ISO PMID:22658649 | treatment, ISO PMID:26394137
- TRIB3: EXP from CTD PMID:20461355
- FASN (fatty acid synthase): treatment, ISO PMID:26394137
- PPARGC1B: IEP PMID:16896940 | treatment, ISO PMID:26394137
- AS3MT: EXP from CTD PMID:35226250
- MFN2 (mitofusin 2): treatment, ISO PMID:24715199
- PMCH: ISO PMID:16002548
- CNTF: TAS PMID:16675997
- MLYCD: treatment, ISO PMID:26394137
- LPIN1: IEP PMID:17563064
- PPARD: ISO PMID:14676330; ISO PMID:19818749
- PYY: IAGP PMID:17045646
- THBD: IEP PMID:11453033
- ANKRD26: ISO PMID:18162531
- MRC1: EXP from CTD PMID:29035695
- PRKCB: ISO PMID:12665248
- ENPP1: IAGP from ClinVar PMID:10480624; IAGP PMID:10480624
- INPPL1: ISO PMID:12453826; ISO PMID:17327370
- PTGDS: susceptibility, ISO PMID:15970590
- FABP4: ISO PMID:17391165
- AR: EXP from CTD PMID:21444647; IAGP PMID:16793958; IDA PMID:17332526
- GPR17: EXP from CTD PMID:34144038
- MLXIPL: treatment, ISO PMID:26394137
- PRDX3: ISO PMID:27523322
- HNF1A: IEP PMID:15094374
- PRKCQ: ISO PMID:10923637; ISO PMID:9000691
- POLD1: IAGP from ClinVar PMID:25741868
- SLC27A4: IEP PMID:15168018
- IL6R: IEP PMID:14962155
- SORBS1: susceptibility, ISO PMID:17351624
- PPARA: EXP from CTD PMID:16168052; ISO PMID:19322024
- SHC1: IEP PMID:17986714
- KLF11: IAGP PMID:18505768
- PRKCD: ISO PMID:12217885; ISO PMID:15507533
- DRD1: ISO PMID:15798088
- PLA2G1B (phospholipase A2 group IB): susceptibility, ISO PMID:12376327
- ASXL2 (ASXL transcriptional regulator 2): IAGP from ClinVar PMID:27693232
- CAT: IMP PMID:19188683
- SELENOP: EXP from CTD PMID:14714311
- SOCS3: ISO PMID:15240880 | susceptibility, ISO PMID:17295835
- ARG1: ISO PMID:20593143
- F7: severity, IEP PMID:9187410
- NEIL1: EXP from CTD PMID:21285402
- PKLR: ISO PMID:12958186 | treatment, ISO PMID:26394137
- MIR125A: ISO PMID:31988048
- PRKAR1A: EXP from CTD PMID:29367455
- APOC3: susceptibility, ISO PMID:15734841 | treatment, ISO PMID:15007394
- PTPRF: IDA PMID:11309481; IEP PMID:9218523
- SERPINA1: IEP PMID:16752182
- METTL14: EXP from CTD PMID:35226250
- DIO2: IAGP PMID:11872697
- BSCL2: ISO PMID:25934999
- CERS1: ameliorates, ISO PMID:30605666
- UCP3: IAGP PMID:17870627; IMP PMID:17571165
- SERPINE1: ISO PMID:19776253 | treatment, ISO PMID:26188590
- VCAM1: IEP PMID:11882338
- SREBF2: EXP from CTD PMID:20699619
- NOS3: EXP from CTD PMID:11457755; ISO PMID:18298918 | treatment, ISO PMID:28946194
- SERPINF1: IDA PMID:22714715; IEP PMID:19073347 | treatment, ISO PMID:24288442
- NOS2: ISO PMID:21846719; ISO PMID:22023455
- AHR: EXP from CTD PMID:25734695
- ARID1B: IAGP from ClinVar
- GNAS: EXP from CTD PMID:17062894
- ADIPOQ: EXP from CTD PMID:18931039; ISO PMID:16041833 | treatment, ISO PMID:21872431; ISO PMID:23089228
- G6PD: ISO PMID:23015612
- CNR1: ISO PMID:19553924
- TBC1D4: IAGP from ClinVar
- SIRT1: EXP from CTD PMID:20068143 | treatment, ISO PMID:19996381
- ACP1: ISO PMID:17353188
- FTO: IAGP PMID:20075932; IAGP PMID:21919686; IAGP PMID:30273662; 1 more
- FABP2: IAGP PMID:14981227; IAGP PMID:16311100; IAGP PMID:7883976
- GNB3: IAGP PMID:12624279
- ESR1: EXP from CTD PMID:37691128
- SYN1: ISO PMID:29566703
- ADM: EXP from CTD PMID:33491863
- ZC3H10: EXP from CTD PMID:31775033
- PIK3R1: EXP from CTD PMID:14714311; IDA PMID:16332940; ISO PMID:10426374; 1 more
- PLAC8 (placenta associated 8): ISO PMID:26296322
- IL6: ISO PMID:19328014; ISO PMID:21826222
- SI: ISO PMID:9878708
- HMOX1 (heme oxygenase 1): EXP from CTD PMID:18375438; IEP PMID:12941774
- XBP1 (X-box binding protein 1): EXP from CTD PMID:27325692; ISO PMID:15486293 | treatment, ISO PMID:26394137
- FAS: treatment, ISO PMID:29522769
- CAVIN1 (caveolae associated protein 1): IAGP from ClinVar PMID:25741868
- HMGA1: EXP from CTD PMID:23512162
- ADRB3: IAGP PMID:10582543; IAGP PMID:17299491
- LIPC: EXP from CTD PMID:15504970
- FOXC2: IAGP PMID:12453913
- IKBKB: EXP from CTD PMID:29036520 | treatment, ISO PMID:19073766
- INS: EXP from CTD PMID:11522680; IEP PMID:3322910
- CAV1: IAGP from ClinVar PMID:25741868
- ACSL1: IEP PMID:16788709
- CPB2: IEP PMID:11836301
- METRNL: EXP from CTD PMID:30213948
- ALDH2: treatment, ISO PMID:28688179
- ICAM1: IEP PMID:11782876; IEP PMID:19394054
- CTF1: EXP from CTD PMID:21803294
- IL1B: ISO PMID:16865359 | treatment, ISO PMID:29522769
- CD163: EXP from CTD PMID:29035695 | exacerbates, IEP PMID:26554542
- IL7: EXP from CTD PMID:20376352
- APOC1: IMP PMID:11723061
- MAPK3: treatment, ISO PMID:23349861
- STK11: ISO PMID:16352671
- LPL: ISO PMID:18952837
- SREBF1: EXP from CTD PMID:22658938; ISO PMID:17241878 | susceptibility, IAGP PMID:18692268 | treatment, ISO PMID:26394137
- PARL: ISO PMID:19859837
- IL18: ISO PMID:16732281 | treatment, IEP PMID:23257837
- RBP4: ameliorates, ISO PMID:21365528 | disease progression, IEP PMID:29747616
- CAPN10: IAGP PMID:11018080
- HAMP: ISO PMID:17350134
- SLC2A4: EXP from CTD PMID:11947963; IEP PMID:18778861
- SLC2A3: IEP PMID:11436180
- IGFBP7: IEP PMID:16873698; ISO PMID:31397492
- FOXO1 (forkhead box O1): ISO PMID:16041833
- MIF: IEP PMID:12552367
- CPE: EXP from CTD PMID:15358678
- DGAT2: treatment, ISO PMID:26394137
- PTPN1: EXP from CTD PMID:10744717; IAGP from ClinVar; IAGP PMID:11833006; 1 more
- GCK: ISO PMID:19039094
- LMNA: IAGP from ClinVar PMID:15919811
- CD36: EXP from CTD PMID:14640889; ISO PMID:11175782; ISO PMID:12923231; 2 more
- FXN: IAGP PMID:10969848
- PLEKHS1 (pleckstrin homology domain containing S1): ISO PMID:27523322
- FANCA: ISO PMID:22482891
- BDKRB1: ISO PMID:17618300; ISO PMID:17988733
- ADRB2: EXP from CTD PMID:19034036; IAGP PMID:15699455; ISO PMID:11510954
- PTK2B: ISO PMID:16039993
- LEP: EXP from CTD PMID:10753628; IEP PMID:19419916; ISO PMID:19296906; 1 more
- SOD3: IEP PMID:15171689
- TNFRSF1A: IEP PMID:11882518
- AHSG: IEP PMID:16567827; ISO PMID:17011519 | susceptibility, ISO PMID:17011519
- GH1: EXP from CTD PMID:21559284
- CD68: EXP from CTD PMID:29035695
- CASP1: EXP from CTD PMID:22325453
- SNAPC4 (small nuclear RNA activating complex polypeptide 4): IAGP from ClinVar PMID:36965478
- APOA2: ISO PMID:11246886
- RELA: ISO PMID:18073321; ISO PMID:18198644
- VWF: IEP PMID:15939060; IEP PMID:16631442
- NR4A1: EXP from CTD PMID:17785466
- INSR: EXP from CTD PMID:10949030; IAGP from ClinVar; IAGP from ClinVar PMID:10933564; 5 more | disease progression, ISO PMID:26300412 | treatment, ISO PMID:23538485
- PRMT7: IAGP from ClinVar PMID:25741868
- PLTP: EXP from CTD PMID:12754275
- NR1H4: susceptibility, ISO PMID:16557297
- FIS1 (fission, mitochondrial 1): ISO PMID:24663492
- SQSTM1: EXP from CTD PMID:33933676
- TCF7L2: IAGP PMID:19509102
- HSPD1: ISO PMID:18948349
- PTEN (phosphatase and tensin homolog): EXP from CTD PMID:18303120; IEP PMID:24367090; ISO PMID:18385463
- TNF: EXP from CTD PMID:16493877; IAGP PMID:16202847 | treatment, ISO PMID:25016878; ISO PMID:9832430
- PRL: IEP PMID:3888755
- SOX6: ISO PMID:16148004
- UCP2: IAGP PMID:17870627
- BAD (BCL2 associated agonist of cell death): ISO PMID:21385329
- TLR4: ISO PMID:17426960; ISO PMID:19675137 | severity, IEP PMID:18633101
- IGFBP2: EXP from CTD PMID:22537059; IMP PMID:17259371
- CYP2R1: IAGP PMID:34906413
- SLC27A1: ISO PMID:17400720
- CST3: IEP PMID:19765773
- NFE2L2: EXP from CTD PMID:33933676; IEP PMID:32102936
- ADORA1: IMP PMID:11703426 | treatment, ISO PMID:15220221
- STS: EXP from CTD PMID:24497646
- NUS1: EXP from CTD PMID:33812996
- NLRP3: EXP from CTD PMID:35226250
- LEPR: EXP from CTD PMID:19452630; IAGP PMID:18413223; IAGP PMID:18632178; 1 more
- TF: ISO PMID:17350134
- GSTA4: IEP PMID:20150287
- PTGIS: ISO PMID:16528409
- IGFALS: EXP from CTD PMID:17726072
- IGF2BP2: EXP from CTD PMID:35226250

Shown not to apply (4):
- AKT2 (AKT serine/threonine kinase 2): no association, IAGP PMID:17327441
- ADRB3 : no association, IAGP PMID:10421225
- LTA (lymphotoxin alpha): no association, IAGP PMID:9245742
- FABP2 : no association, IAGP PMID:17211557

Further genes annotated to more specific terms (95):
ABCA1 ACADVL ACAT2 ACSM3 AGT AGTR1 ALDOA APOA1 APOA5 APOB APOM ATP12A ATP2A2 BAX BCL2 BDNF BGLAP CCK CCL5 CD40LG CELA2A CFB CHEK2 CIITA CRP
CYBA CYP11B2 CYP7A1 DDR1 DGAT1 DYRK1B EPHX2 F3 FADD FGF21 G6PC1 GCG GCH1 GCKR GGT1 GHRL GSN GSTM1 GUCY2C HBB HDAC3 HGF HMGCR HNF4A HP
HTR2C IDH2 IGF2 ITGAV KL LBP LDLR LIPE LIPG LRP6 LRPAP1 LTA4H MAP2K2 MIR122 MTMR9 MTTP NGF NNMT NOX1 NR1H3 NR1I2 NR1I3 PCK1 PCSK9 PDE9A
PLA2G4A PLA2G6 PLA2G7 PLAT PRKCI PTGS2 REG1A SCG3 SELP SERPINA12 SHBG SIM1 SIRT3 SLC2A1 SLC2A9 SOAT2 TGFB1 TLR2 TP53INP1 VEGFA
